Gene list: neural retina development (GO:0003407)
Species: Drosophila melanogaster
Database: FlyEnrichr library GO Biological Process GeneRIF Predicted zscore
Set type: genes predicted for the term from their co-expression with genes already linked to it

Genes (88):
noc, Ephrin, side, PlexB, Galphao, CadN, grim, Zyx, elB, Sidpn, Ten-a, ewg, trn, hth, sdt, SoxN, brat, gcm2, elav, pan, AGO1, pros, drl, toy, pod1,
rg, Dab, sns, ktub, Sik2, Schip1, esn, miple1, ey, tup, fwe, cas, TBPH, B-H1, Lar, kn, Dlip3, brp, CenG1A, Appl, skl, Rbp, Wnt5, jing, seq,
sca, hbs, Eph, wor, Toll-7, Nep3, Syt4, stan, Sema2b, Hs3st-B, Tace, chn, Dscam2, B-H2, dpn, nmo, E(spl)m8-HLH, Cirl, tutl, grh, gogo, lov, RabX4, Cadps, Eip75B,
Sxl, Actbeta, TfAP-2, Toll-6, ths, siz, Sema1a, robo3, Oli, tow, spdo, nerfin-1, Rbfox1
